Organism: Drosophila melanogaster
Source: Alliance of Genome Resources curated wild-type expression

Genes expressed here (6):
- ACXA (Adenylyl cyclase X A): (spermatogenesis, RNA in situ) PMID:11180822
- ACXB (Adenylyl cyclase X B): (spermatogenesis, RNA in situ) PMID:11180822
- CG3330 (uncharacterized protein): (spermatogenesis, RNA in situ) PMID:17360778; (adult stage, RNA in situ) PMID:17360778
- Dhod (Dihydroorotate dehydrogenase): (spermatogenesis, RNA in situ) PMID:7854318
- His2Av (Histone H2A variant): (spermatogenesis, immunohistochemistry) PMID:11735001
- His4:CG31611 (histone H4): (spermatogenesis, immunohistochemistry) PMID:11735001

Further genes annotated to more specific terms (1):
- fzo (fuzzy onions)

Structure: pre-elongation spermatid
One of 64 haploid germ-cells present in the spermatid cyst from the end of meiosis II to the beginning of tail elongation.
Identifier: FBbt:00005289
Parent terms: is a spermatid
Child terms with annotated genes: agglomeration stage spermatid (1)
